Body Mass Index
Homo sapiens, Harmonizome dataset dbGAP Gene-Trait Associations

An indicator of body density as determined by the relationship of BODY WEIGHT to BODY HEIGHT. BMI=weight (kg)/height squared (m2). BMI correlates with body fat (ADIPOSE TISSUE). Their relationship varies with age and gender. For adults, BMI falls into these categories: below 18.5 (underweight); 18.5-24.9 (normal); 25.0-29.9 (overweight); 30.0 and above (obese). (National Center for Health Statistics, Centers for Disease Control and Prevention) (Experimental Factor Ontology, EFO_0004340)

Set type: trait
Association: gene-trait associations curated from genetic association studies
Measurement: genetic association by data aggregation from genome-wide association and other genetic association studies

Genes (437):
FTO, CNTNAP5, BDNF, SH2B1, VEGFC, TFAP2B, MAP2K5, PKP1, RAB28, QPCTL, CPNE4, RASSF8, TPD52L1, GIPR, TNNI3K, ADCY3, MPP7, SLC39A8, POC5, LINGO2, SAMSN1, MEIS2, MTCH2, ZC3H4, ZSCAN31,
CDKAL1, ASTN2, NRXN3, WWOX, CADM2, MCTP2, OPCML, LRP1B, MTIF3, BDNF-AS, SOS1, STK33, DGKI, SLC16A12, CTNNA2, THSD7A, CMYA5, GADL1, MANBA, ANO3, VWA8, ALK, GALNTL6, GPR176, SLC35F1,
CDH18, RGS8, FRMD6, NUDT3, TBC1D32, TIFA, PIGL, RAB3GAP2, GABPB1, KLHL29, SYT1, SEC16B, GRIK1, ADCY9, MTHFD1L, HIBCH, KCNIP4, PTPRO, TCN1, VIT, PRKN, RIT2, CCK, LAMA2, PCDHB2,
FHIT, SHISA6, NFE2L1, TNIP3, PPFIBP1, LMNTD1, IL22RA2, SFMBT1, SEMA6D, KCNS3, GRM8, ARB2A, ATP10A, ACSS3, ROPN1L, TMEM154, DEFB112, NPAS3, BBX, SPTSSB, MYOM3, BORA, ATXN7, GRM7, FBN1,
FMN2, NKAIN2, MGAT5, ITK, TMTC2, ADARB2, DTX2P1-UPK3BP1-PMS2P11, GNAI1, GALNT18, LAMA1, PTPRD, GLI3, TRMT5, ABHD12B, PLCH1, SLC38A6, ANO4, STXBP4, PCDHA5, PCDHAC1, PCDHAC2, PCDHA7, PCDHA2, PCDHA3, PCDHA1,
PCDHA6, PCDHA4, PCDHA8, PCDHA13, PCDHA11, PCDHA10, PCDHA9, PCDHA12, ADAMTS18, TENM4, LPP, CACNA2D1, TRAPPC9, SDC2, CMC1, CCND3, PLXDC2, NTNG1, SRPK2, KCNH1, BAZ2B, CTNND2, MARCHF6, PLEKHA5, UNC13C,
FLI1, MYO1B, LRBA, CNTN4, MTMR7, ATXN1, ANKRD36, MRPL52, ASB18, KIF1B, SLIT3, TMEM117, AKAP13, DPP6, AGTPBP1, STAU2, DOCK11, MNAT1, KDM4C, MARK1, XYLT1, AGAP3, IGHMBP2, GBX1, RNF217-AS1,
ARHGEF3, SCFD2, PCAT4, TSPAN2, ERC1, VLDLR-AS1, LDB2, MARCHF5, ZNF532, C10orf90, ANKS1B, ZNF804B, AMBP, KALRN, LDLRAD4, SLC14A2, SOX5, CCDC88C, AKAP6, PDGFRL, ASIC2, DIO1, FAM20B, EVA1A, MEGF11,
POFUT3, NUP93, DPYD, HSPH1, KMT2E, SMCHD1, FAM178B, SLC44A5, SLC36A2, FGD4, SYCP1, PINX1, MCTP1, PCDHB3, SLC7A2, RASSF6, CYFIP1, EBF2, NMS, DDO, MYRIP, GAD2, MS4A3, RALGPS1, OXR1,
CDC7, HAS3, KCNT1, SMCP, CPEB3, NELL1, PLCB4, OSBPL9, CCDC122, GZF1, SRI, FOXN3, DMD, CSMD1, ABCA13, ELMO1, PPM1H, WDFY4, SCML4, PTN, RRAS2, ZFHX3, MLIP, CCBE1, LRRC4B,
COL4A2, IQGAP2, ALOX12B, CMTM8, ZFHX2, HHIP, FAM53B, ATL1, FAM174A, ELSPBP1, DNAH6, ANLN, EPAS1, SMOC1, DLGAP1, PCGF3, DAAM2, PPP2R2C, HELZ, IRS2, ACACA, TAFA2, ABL2, TMTC1, SOX2-OT,
IL26, STPG4, ABCC13, ITGAX, ARVCF, SNX24, SEC14L5, ITPR1, ROR1, MCC, SMC2, RHOJ, GIMAP7, RALA, TDRD3, DST, CDH13, EME1, MRPL27, SRGAP1, NAV3, CHN2, ATXN7L1, PKP4, RPL23P9,
CAMK2D, UFD1, NLGN1, ENTREP2, NALF1, CCDC3, BRINP3, NAALADL2, SRPK1, TLE1, SOBP, LRRC31, BAIAP2L2, EMC8, GRB10, PACRG, EVC2, QRICH2, SPRN, RYR2, NRG3, ADAMTS2, ASAP2, PKN1, TTLL11,
TBC1D23, FRAS1, FBXO17, FBXL13, CTXN3, EXT1, PIP5K1B, GRID2, CRACD, MBNL1, AUTS2, AGBL2, CRYGB, CA8, PLSCR2, SEMA5A, ACSBG1, LOC646626, BCL10, BCAS3, SFMBT2, CAMTA1, GDNF, MR1, NDFIP1,
KCNT2, NIPA2, ADAM12, DNM3, LDB3, WDR45B, HNF1B, ZBTB44, FAM135B, MEF2C, CDKN2D, PDE8A, PPL, STRA6, WNT9A, ITGAE, SVIL, VIPR2, WDR64, NCAPD3, CAPN13, LY86-AS1, IMMP2L, NFATC1, HSPA12A,
NUFIP2, CREB5, IL5RA, ST8SIA1, MYO3B, VWF, FBXL17, RFTN1, KIRREL3, RBFOX3, CNTN5, ATP8B1, ANKRD42, OSMR, PSD3, AGBL1, DAB1, ATL2, ESR1, LAMA4, CLEC17A, PCDH9, SLC6A6, PPP1R37, FCRL1,
CHD1L, GRID1, GALNT10, PPBP, RARB, MYH15, PTCHD4, SLC20A2, OR4K13, NUP160, ANO2, GLIS1, SORCS1, CHRNA3, NRG2, CDIN1, COG5, IL15, ZGLP1, KCNJ9, VIP, GABRB1, LEPR, SLC24A2, ARHGAP26,
TAFA5, PTPRG, ARHGAP22, COL23A1, STAM2, TM4SF4, NUCKS1, BCCIP, DHX32, TRA, USP34, C11orf24
